Organism: Caenorhabditis elegans
Source: WormEnrichr library GO Biological Process AutoRIF
Set type: genes linked to the term through PubMed papers that mention both

Genes (23):
- agef-1 (SEC7 domain-containing protein)
- arf-1 (ADP-ribosylation factor 1-like 2)
- ark-1 (Ack-related non-receptor tyrosine kinase)
- cdt-1 (CDT1 Geminin-binding domain-containing protein)
- cdt-2 (WD_REPEATS_REGION domain-containing protein)
- cul-4 (Cullin-4)
- ddb-1 (DNA damage-binding protein 1)
- egl-17 (uncharacterized protein)
- gap-1 (C2 domain-containing protein;GTPase Activating Protein family;Ras GTPase-activating protein gap-1)
- let-23 (Receptor tyrosine-protein kinase let-23;receptor protein-tyrosine kinase)
- let-60 (Ras protein let-60)
- lig-4 (DNA ligase IV)
- lin-1 (ETS domain-containing protein)
- lin-12 (lin-12/Notch intracellular domain)
- lin-15A (Protein lin-15A)
- lin-15B (Protein lin-15B)
- lin-3 (EGF-like domain-containing protein;Protein lin-3)
- lin-45 (Raf homolog serine/threonine-protein kinase)
- sem-5 (Sex muscle abnormal protein 5)
- sli-1 (E3 ubiquitin-protein ligase CBL)
- sur-2 (Mediator of RNA polymerase II transcription subunit 23)
- swsn-4 (SWI/SNF chromatin remodeling complex core catalytic subunit swsn-4)
- unc-101 (AP-1 complex subunit mu-1-I;MHD domain-containing protein)

Set: negative regulation of ERBB signaling pathway (GO:1901185)
